blepharophimosis-impaired intellectual development syndrome
Homo sapiens, Rat Genome Database disease ontology annotations

A syndrome that is characterized by a distinct facial appearance with blepharophimosis and global development delay and that has material basis in heterozygous mutation in the SMARCA2 gene on chromosome 9p24.

Identifier: DOID:0081442
Synonyms: BIS; SMARCA2-related blepharophimosis-intellectual disability syndrome
Parent terms: is a autosomal dominant disease; is a blepharophimosis; is a intellectual disability; is a syndrome
Evidence codes: IAGP association of genotype and phenotype

Genes annotated directly (1):
- SMARCA2 (SWI/SNF related BAF chromatin remodeling complex subunit ATPase 2): IAGP from ClinVar; IAGP from OMIM; IAGP from ClinVar PMID:12419247; 2 more
